# combined oxidative phosphorylation deficiency 44

Organism: Danio rerio
Source: Alliance of Genome Resources disease annotations
Evidence codes: IEA electronic annotation

A combined oxidative phosphorylation deficiency that has material basis in homozygous or compound heterozygous mutation in the FASTKD2 gene on chromosome 2q33.

Associated genes (1):
- fastkd2 (FASTK mitochondrial RNA regulator 2): implicated via orthology, IEA based on FASTKD2 (Hsa)

Identifier: DOID:0070424
Synonyms: COXPD44; FASTKD2-related condition
Parent terms: is a autosomal recessive disease; is a combined oxidative phosphorylation deficiency
